PTX3 (Homo sapiens): relations recorded in curated interaction databases

PTX3 interacts with A2M (IntAct/BioGRID) [PMID 28514442]; ACOT9 (BioGRID) [PMID 33961781]; ALDH1L2 (BioGRID) [PMID 33961781]; ARMC8 (BioGRID) [PMID 33961781]; ATF2 (BioGRID) [PMID 33961781]; ATF7 (BioGRID) [PMID 33961781]; C1QA (HPRD) [PMID 12645945]; C1QB (HPRD) [PMID 12645945]; C1QC (HPRD) [PMID 12645945]; C1R (HPRD) [PMID 12645945]; C1S (HPRD) [PMID 12645945]; C3 (HPRD) [PMID 12645945]; CDKL5 (IntAct/BioGRID) [PMID 32707033]; CENPQ (BioGRID) [PMID 33961781]; CFH (IntAct/HPRD) [PMID 19050261, 29374201]; COLEC10 (IntAct/BioGRID) [PMID 26186194, 28514442]; CRP (IntAct) [PMID 29374201]; CYB5D2 (IntAct/BioGRID) [PMID 28514442, 33961781]; EPB41L5 (BioGRID) [PMID 33961781]; FAM47E (IntAct) [PMID 33376131]; FGF1 (BioGRID) [PMID 25912421]; FGF16 (BioGRID) [PMID 25912421]; FGF17 (BioGRID) [PMID 25912421]; FGF18 (BioGRID) [PMID 25912421]; FGF2 (IntAct/BioGRID/HPRD) [PMID 16020751, 19627396, 20363749, 22267482].
PTX3 interacts with FGF20 (BioGRID) [PMID 25912421]; FGF22 (BioGRID) [PMID 25912421]; FGF5 (BioGRID) [PMID 25912421]; FGF7 (BioGRID) [PMID 25912421]; FGF8 (BioGRID) [PMID 25912421]; HOXB3 (BioGRID) [PMID 33961781]; ITIH2 (BioGRID) [PMID 33961781]; JUN (BioGRID) [PMID 33961781]; KCMF1 (BioGRID) [PMID 33961781]; KDM3B (BioGRID) [PMID 33961781]; KLK10 (BioGRID) [PMID 33961781]; KLRC2 (BioGRID) [PMID 33961781]; L3MBTL3 (BioGRID) [PMID 33961781]; MBL2 (IntAct) [PMID 21106539]; MTNR1A (IntAct/BioGRID) [PMID 26514267]; NDE1 (BioGRID) [PMID 33961781]; NDEL1 (BioGRID) [PMID 33961781]; OR52B2 (BioGRID) [PMID 33961781]; OR5C1 (BioGRID) [PMID 33961781]; PCBP3 (BioGRID) [PMID 33961781]; POLH (BioGRID) [PMID 33961781]; POLRMT (BioGRID) [PMID 33961781]; PRMT5 (IntAct) [PMID 33376131]; RANBP10 (BioGRID) [PMID 33961781]; RPS27A (BioGRID) [PMID 33961781].
PTX3 interacts with SAMD1 (BioGRID) [PMID 33961781]; SRD5A2 (BioGRID) [PMID 33961781]; THAP3 (BioGRID) [PMID 33961781]; TNFAIP6 (IntAct) [PMID 22267482]; TNIP1 (BioGRID) [PMID 33961781]; TNIP2 (IntAct) [PMID 30561431]; TRIM67 (BioGRID) [PMID 36215168]; TRMT10B (IntAct/BioGRID) [PMID 26186194, 28514442]; UBA52 (BioGRID) [PMID 33961781]; UBB (BioGRID) [PMID 33961781]; UBC (BioGRID) [PMID 33961781]; UBR4 (BioGRID) [PMID 33961781]; WDR26 (BioGRID) [PMID 33961781]; ZBED4 (BioGRID) [PMID 33961781]; ZBTB21 (BioGRID) [PMID 33961781]; ZNF224 (IntAct/BioGRID) [PMID 28514442]; ZNF35 (BioGRID) [PMID 33961781]; ZNF444 (BioGRID) [PMID 33961781]; ZNF627 (BioGRID) [PMID 33961781]; ZNF709 (BioGRID) [PMID 33961781]; ZNF775 (BioGRID) [PMID 33961781]; ZNF8 (BioGRID) [PMID 33961781]; ZNF852 (BioGRID) [PMID 33961781].